# Epithelial cells, Peritoneum

Organism: Homo sapiens
Source: singleCellBase
Tissue: Peritoneum

Markers, PMID 33398161 (5):
- CDH1 (cadherin 1)
- EPCAM (epithelial cell adhesion molecule)
- YAP1 (Yes1 associated transcriptional regulator)
- MUC1 (mucin 1, cell surface associated)
- KRT8 (keratin 8)

Papers: Single-cell dissection of intratumoral heterogeneity and lineage diversity in metastatic gastric adenocarcinoma
